Organism: Aspergillus nidulans FGSC A4
Source: Gene Ontology annotations
Aspect: cellular component
Evidence codes: IBA biological aspect of ancestor; IEA electronic annotation

Genes annotated directly (3):
- ANIA_00556 (MRX complex nuclease subunit): part of, IBA; IEA
- ANIA_03372 (protein scaA): part of, IBA; IEA
- ANIA_03619 (MRX complex DNA-binding subunit): part of, IBA; IEA

GO term: Mre11 complex
Trimeric protein complex that possesses endonuclease activity; involved in meiotic recombination, DNA repair and checkpoint signaling. In Saccharomyces cerevisiae, the complex comprises Mre11p, Rad50p, and Xrs2p; complexes identified in other species generally contain proteins orthologous to the Saccharomyces cerevisiae proteins.
Identifier: GO:0030870
Synonyms: MRN complex; MRX complex; Rad50 complex; RAD50-MRE11-NBN complex; Rad50-Rad32-Nbs1 complex; RMX complex
Parent terms: is a nuclear protein-containing complex
